Organism: Drosophila melanogaster
Source: Gene Ontology annotations
Aspect: biological process
Evidence codes: IBA biological aspect of ancestor; IDA direct assay

Genes annotated directly (1):
- Fpps (Farnesyl pyrophosphate synthase): involved in, IDA PMID:17916506; IBA

GO term: trans, trans-farnesyl diphosphate biosynthetic process
The chemical reactions and pathways resulting in the formation of 2-trans,6-trans-farnesyl diphosphate from prenyl diphosphate.
Identifier: GO:0045337
Synonyms: farnesyl diphosphate anabolism; farnesyl diphosphate biosynthesis; farnesyl diphosphate formation; farnesyl diphosphate synthesis
Parent terms: is a phospholipid biosynthetic process; is a terpenoid biosynthetic process; is a farnesyl diphosphate metabolic process; is a dimethylallyl diphosphate metabolic process
